mmu-miR-6974-5p
Mus musculus, DIANA-TarBase v9

Targets supported by HITS-CLIP (2):
- Itpkb (inositol 1,4,5-trisphosphate 3-kinase B)
- Lrrc32 (leucine rich repeat containing 32)
